Gene set: DG(16:1n7/0:0/18:3n6)
Species: Homo sapiens
Database: Harmonizome dataset HMDB Metabolites of Enzymes
Link: http://www.hmdb.ca/metabolites/HMDB56164
Set type: metabolite
Association: protein-metabolite associations by manual literature curation
Measurement: association by literature curation

Genes (108):
AGK AKAP13 ARAF ARHGAP29 ARHGAP45 ARHGEF2 ARHGEF28 AWAT1 AWAT2 BRAF CDC42BPA CDC42BPB CDC42BPG CDIPT CDS1 CDS2 CEL CHPT1 CIT DAGLA DAGLB DEF8 DGAT1 DGAT2 DGAT2L6
DGKA DGKB DGKD DGKE DGKG DGKH DGKI DGKK DGKQ GAL3ST1 GMIP KSR1 KSR2 LIPC LIPE LIPF LIPG LPL MOGAT1 MOGAT2 MOGAT3 MYO9B PCYT1A PGS1 PITPNM1
PLCB1 PLCB2 PLCB3 PLCB4 PLCD1 PLCD3 PLCD4 PLCE1 PLCG1 PLCG2 PLCH1 PLCH2 PLCZ1 PLEKHM1 PLEKHM3 PLPP1 PLPP2 PLPP3 PNLIP PNLIPRP1 PNLIPRP2 PNLIPRP3 PNPLA2 PNPLA3 PNPLA4
PRKCA PRKCB PRKCD PRKCE PRKCG PRKCH PRKCI PRKCQ PRKCZ PRKD1 PRKD2 PRKD3 RAF1 RAPGEF2 RASGRP1 RASGRP2 RASGRP4 RASSF1 ROCK1 ROCK2 SGMS1 SGMS2 SLC27A1 STAC3 TNS2
TRPC3 TRPC6 TRPC7 UNC13A UNC13B UNC13C VAV2 VAV3
